# normal growth on zinc

Organism: Schizosaccharomyces pombe
Source: PomBase single-locus phenotype annotations

A phenotype in which vegetative cell population growth is normal (i.e. indistinguishable from wild type) in a medium containing zinc ions.

Genes whose perturbation gives this phenotype (13):
- atg3 (autophagy-associated protein Atg3): atg3delta (deletion, cell growth assay) PMID:30451685
- atg7 (activating enzyme Atg7p): atg7delta (deletion, cell growth assay) PMID:30451685
- atg8 (autophagy-associated protein Atg8): atg8-G116A (amino_acid_mutation, Not assayed or wild type, cell growth assay) PMID:30451685
- caf1 (CCR4-NOT core DEDD family RNase subunit Caf1): caf1-D53A,E55A (amino_acid_mutation, Not assayed or wild type, cell growth assay) PMID:39761853; caf1delta (deletion, cell growth assay) PMID:39761853
- ccr4 (CCR4-Not complex subunit Ccr4): ccr4delta (deletion, cell growth assay) PMID:39761853
- fet4 (iron/zinc ion transporter): fet4delta (deletion, cell growth assay) PMID:35079912
- fio1 (Fe transporter/Cu oxidase Fio1): fio1delta (deletion, cell growth assay) PMID:35079912
- frp1 (Fe(3+)-chelate reductase Frp1): frp1delta (deletion, cell growth assay) PMID:35079912
- frp2 (ferric-chelate reductase Frp2): frp2delta (deletion, cell growth assay) PMID:35079912
- gcd1 (glucose-6-phosphate 1-dehydrogenase): gcd1delta (deletion, cell growth assay) PMID:28667014
- pap1 (DNA-binding transcription factor, oxidative stress-responsive Pap1/Caf3): pap1delta (deletion, cell growth assay) PMID:35079912
- pcs2 (phytochelatin synthetase): pcs2delta (deletion, cell growth assay) PMID:10368185
- pdt1 (Nramp family Mn(2+) transporter): pdt1delta (deletion, cell growth assay) PMID:35079912

Identifier: FYPO:0003507
Synonyms: normal cell population growth in presence of zinc; normal cell population growth on zinc; normal cell population growth on zinc ion; normal growth on zinc ions; normal vegetative cell population growth on zinc
Parent terms: is a normal vegetative cell population growth
